Organism: Caenorhabditis elegans
Source: Gene Ontology annotations
Aspect: biological process
Evidence codes: IBA biological aspect of ancestor; IEA electronic annotation

Genes annotated directly (1):
- F21D5.7 (Signal recognition particle 54 kDa protein): involved in, IEA

Genes annotated directly: involved in, IBA (5):
- aip-1 (AN1-type domain-containing protein)
- F38A1.8 (SRP54-type proteins GTP-binding domain-containing protein)
- spcs-1 (Signal peptidase complex subunit 1)
- spcs-2 (Signal peptidase complex subunit 2)
- spcs-3 (Signal peptidase complex subunit 3)

Further genes annotated to more specific terms (19):
- dnj-29 (J domain-containing protein)
- F25G6.8 (Signal recognition particle 14 kDa protein)
- F25G6.9 (Signal recognition particle 14 kDa protein)
- F37F2.2 (putative signal recognition particle 19 kDa protein)
- F44A2.13 (ncRNA)
- sec-61.A (Translocon Sec61/SecY plug domain-containing protein)
- sec-61.B (Protein transport protein Sec61 subunit beta)
- sec-61.G (Protein transport protein Sec61 subunit gamma)
- sec-62 (Translocation protein SEC62)
- sgt-1 (SGTA homodimerization domain-containing protein)
- srpa-68 (Signal recognition particle subunit SRP68)
- srpa-72 (Signal recognition particle subunit SRP72)
- srpr-1.1 (ncRNA)
- srpr-1.2 (ncRNA)
- srpr-2.2 (ncRNA)
- srpr-3 (ncRNA)
- tram-1 (Translocating chain-associated membrane protein)
- trap-3 (Translocon-associated protein subunit gamma)
- ZK512.4 (Signal recognition particle 9 kDa protein)

GO term: protein targeting to ER
The process of directing proteins towards the endoplasmic reticulum (ER) using signals contained within the protein. One common mechanism uses a 16- to 30-residue signal sequence, typically located at the N-terminus of the protein and containing positively charged amino acids followed by a continuous stretch of hydrophobic residues, which directs the ribosome to the ER membrane and initiates transport of the growing polypeptide across the ER membrane.
Identifier: GO:0045047
Synonyms: protein targeting to endoplasmic reticulum; protein-endoplasmic reticulum targeting; protein-ER targeting
Parent terms: is a protein targeting; is a establishment of protein localization to endoplasmic reticulum
Child terms with annotated genes: SRP-dependent cotranslational protein targeting to membrane (18); post-translational protein targeting to endoplasmic reticulum membrane (6)
